Organism: Homo sapiens
Source: Harmonizome dataset NURSA Protein Complexes
Set type: protein complex
Association: protein-protein complex associations by identification of protein in complex recovered using IP-MS
Measurement: protein complex by immuno-precipitation followed by mass spectrometry

Genes (185):
MATR3, MKI67, MED16, LMNB2, MYH9, POLR1C, SYNE1, PRKAR2B, RUVBL1, DDX5, PIWIL2, HSPB1, EEA1, TUBB4B, ACTG2, HNRNPK, U2AF1, LGALS7B, CACNG4, ECH1, PRKAR2A, EPRS1, EIF4A3, PRKACG, MED4,
POLR1G, SRRM2, DDX47, HSP90AB1, TCOF1, PTPRC, POLDIP3, NOLC1, SFN, ACTG1, VIM, TOP2B, EEF1G, HSPA9, GTF2IRD1, RPL19, DDX21, PDE4DIP, GPRC6A, PRKACA, FIP1L1, STAT3, MED15, PATL1, GNAT3,
MAD1L1, KARS1, EXOSC10, KLC4, CDC5L, API5, ACTL6A, DNTTIP1, AKAP13, SPATS2, DENND4B, TOP2A, PLOD3, CCT4, PTBP2, HSPD1, EXOSC2, HSPA2, PRKACB, DDX3Y, POLR1E, TUBB6, MED9, RBPJ, NACC1,
MED30, MTA2, RPL4, LMNA, RPL8, HNRNPU, CLTC, RBBP7, RPS8, DDB1, DARS1, RBM39, EXOSC8, PARP1, RAVER1, RPL13A, DDX39A, AKAP8L, SMC1A, TUBB2A, DDX19A, AKAP9, GPR137C, MED26, POLR2E,
HSPA8, CEP170, AKAP7, MED24, NOP2, HDAC1, PRPF40A, EXOSC9, PLOD1, ASH1L, TOP1, MED20, PRPH, HSP90AA1, SF3B1, CDK19, ECI2, SERPINB4, CAPZB, EIF4A2, PLOD2, SF3A3, DSP, MED8, SF3B3,
H1-2, RFC4, TRIP13, MED23, RPL13, MED1, TUBB, RUVBL2, EXOSC6, CALML5, NOP56, HSPA6, RPL7A, NUCLEOLIN, MED27, HSPA5, GATAD2B, SP1, GTF2IRD2B, HSPA1B, NPM1, SMARCC2, EEF1A1, HSPA1L, MED14,
RPS3, GTF2I, HNRNPM, RPL10A, RPS3A, SMARCE1, TUBA1C, SLC38A12, TAF6, DHX36, PHGDH, IQGAP1, RPS4Y1, TUBA3E, RBBP5, RPL7, AKAP1, MED29, GAPVD1, MTA3, PRKAR1A, H1-6, KHDRBS1, MED17, ILF3,
NAT10, RFC2, NOP58, TJP2, UBQLN1, FLG, EEF1A2, PDXDC1, AHNAK, MAPRE1

Gene list: BL6392 (PRKAR2A)
